Organism: Homo sapiens
Source: Enrichr library Rare Diseases AutoRIF ARCHS4 Predictions
Set type: genes associated with a disease
Resource: https://amp.pharm.mssm.edu/geneshot/

Genes (200):
ABLIM1, AC013461.1, ACO2, ACTA1, ACTN2, ADCY5, ADPRHL1, ADSS1, AGL, ALPK3, AMPD1, ANKRD1, ANKRD2, ANKRD23, APOBEC2, ART3, ASB10, ASB11, ASB15, ASB2, ATP2A1, ATP2A2, C10orf71, CACNA1C, CACNA1S,
CAND2, CAP2, CASQ1, CASQ2, CAVIN4, CH17-472G23.4, CKM, CKMT2, CLIC5, CMYA5, COQ8A, CORO6, COX6A2, CPT1B, CSRP3, CTNNA3, DCAF6, DES, DHRS7C, DUSP3, ENO3, FABP3, FBXO40, FHL1, FHL2,
FHOD3, FITM1, FXYD1, FYCO1, GOT1, GPD1L, HHATL, HJV, HRC, HSPB2-C11orf52, HSPB3, HSPB6, HSPB7, HSPB8, ITGA7, JPH2, KCNIP2, KCNJ12, KIF13A, KIF1C, KLHL31, KLHL38, KLHL41, LAMA2, LDB3,
LDHD, LIMS2, LMOD2, LRRC14B, LRRC2, LRRC39, MAP4, MB, MFN2, MLIP, MRAS, MYADML2, MYBPC1, MYBPC3, MYH7, MYH7B, MYL3, MYLK3, MYO18A, MYO18B, MYOM1, MYOM2, MYOM3, MYOT, MYOZ1,
MYOZ2, MYPN, MYZAP, NEBL, NEXN, NFE2L1, NMRK2, NPY6RP, NRAP, NT5C1A, OBSCN, OGDH, OPTN, PACSIN3, PALM2AKAP2, PDE4DIP, PDLIM3, PDLIM5, PEBP4, PERM1, PFKM, PGAM2, PGM1, PGM5, PKP2,
PLN, PLPP7, POPDC1, POPDC2, PPP1R12B, PPP1R3A, PPP1R3C, PRKACA, PROB1, PRSS42P, PTP4A3, PYGM, RBM24, RCAN2, RHOQ, RP11-766F14.2, RPL3L, RPL7P3, RYR2, S100A1, SAMD4A, SCN5A, SEMA6C, SGCA, SGCG,
SH3BGR, SH3RF2, SHISA4, SLC25A4, SLC41A1, SLC4A3, SLN, SMCO1, SMPX, SMTNL1, SMTNL2, SMYD1, SNTA1, SORBS1, SORBS2, SPEG, SPHKAP, SRL, STYXL2, SVIL, SYNM, SYNPO, SYNPO2L, SYPL2, TACC2,
TCAP, TCEA3, TECRL, TMEM38A, TMOD1, TNNC1, TNNI1, TNNI2, TNNI3, TNNT2, TNNT3, TNS1, TOM1L2, TRDN, TRIM54, TRIM63, TSPAN9, TTN, TXLNB, UNC45B, USP13, WI2-1896O14.1, XIRP1, XIRP2, ZBTB47

Gene list: Brugada syndrome
